Sulfurospirillum deleyianum: curated Gene Ontology annotations
Source: UniProt-GOA
Evidence codes: EXP inferred from experiment

nitrite reductase (cytochrome, ammonia-forming) activity (molecular function, GO:0042279)
- nrfA (Cytochrome c-552): enables, EXP PMID:7999130
